Organism: Bos taurus
Source: Gene Ontology annotations
Aspect: molecular function
Evidence codes: IEA electronic annotation

Genes annotated directly (1):
- OS9 (OS9 endoplasmic reticulum lectin): enables, IEA

GO term: glycosylation-dependent protein binding
Binding to a protein upon glycosylation of the target protein.
Identifier: GO:0140032
Parent terms: is a modification-dependent protein binding
